Organism: Mus musculus
Source: TFLink, small-scale evidence

Targets (97):
- -: chromatin immunoprecipitation assay, inferred by curator [GTRD, TRED]; PMID 27924024, 17202159
- Abcc2 (ATP-binding cassette, sub-family C member 2): chromatin immunoprecipitation assay, inferred by curator [GTRD, TRED]; PMID 27924024, 17202159
- Acox1 (acyl-Coenzyme A oxidase 1, palmitoyl): chromatin immunoprecipitation assay, inferred by curator [GTRD, TRED]; PMID 27924024, 17202159
- Acsl1 (acyl-CoA synthetase long-chain family member 1): chromatin immunoprecipitation assay, inferred by curator [GTRD, TRED]; PMID 27924024, 17202159
- Aip (aryl-hydrocarbon receptor-interacting protein): chromatin immunoprecipitation assay, inferred by curator [GTRD, TRED]; PMID 27924024, 17202159
- Akr1b7 (aldo-keto reductase family 1, member B7): chromatin immunoprecipitation assay, inferred by curator [GTRD, TRED]; PMID 27924024, 17202159
- Aldh1a1 (aldehyde dehydrogenase family 1, subfamily A1): inferred by curator [TRED]; PMID 17202159
- Angptl4 (angiopoietin-like 4): inferred by curator [TRED]; PMID 17202159
- Apoa2 (apolipoprotein A-II): inferred by curator [TRED]; PMID 17202159
- Apob (apolipoprotein B): inferred by curator [TRED]; PMID 17202159
- Aurkaip1 (aurora kinase A interacting protein 1): chromatin immunoprecipitation assay, inferred by curator [GTRD, TRED]; PMID 27924024, 17202159
- Avp (arginine vasopressin): inferred by curator [TRED]; PMID 17202159
- Bcl2 (B cell leukemia/lymphoma 2): chromatin immunoprecipitation assay, inferred by curator [GTRD, TRED]; PMID 27924024, 17202159
- C4a (complement C4A): inferred by curator [TRED]; PMID 17202159
- C4b (complement C4B): inferred by curator [TRED]; PMID 17202159
- Ca5a (carbonic anhydrase 5A): chromatin immunoprecipitation assay, inferred by curator [GTRD, TRED]; PMID 27924024, 17202159
- Ccr2 (C-C motif chemokine receptor 2): inferred by curator [TRRUST]; PMID 19907077, 29087512
- Cebpb (CCAAT/enhancer binding protein beta): chromatin immunoprecipitation assay, inferred by curator [GTRD, TRED]; PMID 27924024, 17202159
- Cga (glycoprotein hormones, alpha subunit): inferred by curator [TRRUST]; PMID 11518798, 29087512
- Chat (choline O-acetyltransferase): inferred by curator [TRED]; PMID 17202159
- Cited2 (Cbp/p300-interacting transactivator, with Glu/Asp-rich carboxy-terminal domain, 2): chromatin immunoprecipitation assay, inferred by curator [GTRD, TRED]; PMID 27924024, 17202159
- Cnot9 (CCR4-NOT transcription complex, subunit 9): chromatin immunoprecipitation assay, inferred by curator [GTRD, TRED]; PMID 27924024, 17202159
- Col1a2 (collagen, type I, alpha 2): inferred by curator [TRED]; PMID 17202159
- Crisp1 (cysteine-rich secretory protein 1): inferred by curator [TRED]; PMID 17202159
- Crisp3 (cysteine-rich secretory protein 3): inferred by curator [TRED]; PMID 17202159
- Cryab (crystallin, alpha B): inferred by curator [TRED]; PMID 17202159
- Ctnnb1 (catenin beta 1): chromatin immunoprecipitation assay, inferred by curator [GTRD, TRED]; PMID 27924024, 17202159
- Cyp24a1 (cytochrome P450, family 24, subfamily a, polypeptide 1): inferred by curator [TRED]; PMID 17202159
- Cyp27b1 (cytochrome P450, family 27, subfamily b, polypeptide 1): inferred by curator [TRED]; PMID 17202159
- Cyp7a1 (cytochrome P450, family 7, subfamily a, polypeptide 1): inferred by curator [TRED]; PMID 17202159
- Dhrs4 (dehydrogenase/reductase 4): chromatin immunoprecipitation assay, inferred by curator [GTRD, TRED]; PMID 27924024, 17202159
- Etv4 (ets variant 4): chromatin immunoprecipitation assay, inferred by curator [GTRD, TRED]; PMID 27924024, 17202159
- Fabp1 (fatty acid binding protein 1, liver): inferred by curator [TRED]; PMID 17202159
- Fkbp5 (FK506 binding protein 5): chromatin immunoprecipitation assay, inferred by curator [GTRD, TRRUST]; PMID 16210365, 29087512, 27924024
- Fli1 (Fli1 proto-oncogene, ETS transcription factor): chromatin immunoprecipitation assay, inferred by curator [GTRD, TRED]; PMID 27924024, 17202159
- Flii (flightless I actin binding protein): chromatin immunoprecipitation assay, inferred by curator [GTRD, TRED]; PMID 27924024, 17202159
- Foxa1 (forkhead box A1): chromatin immunoprecipitation assay, inferred by curator [GTRD, TRRUST]; PMID 12750453, 29087512, 27924024
- Gata3 (GATA binding protein 3): chromatin immunoprecipitation assay, inferred by curator [GTRD, TRED]; PMID 27924024, 17202159
- Gpx5 (glutathione peroxidase 5): chromatin immunoprecipitation assay, inferred by curator [GTRD, TRED]; PMID 27924024, 17202159
- Grip1 (glutamate receptor interacting protein 1): inferred by curator [TRED]; PMID 17202159
- H1f0 (H1.0 linker histone): inferred by curator [TRED]; PMID 17202159
- Hoxa1 (homeobox A1): inferred by curator [TRED]; PMID 17202159
- Hoxa4 (homeobox A4): inferred by curator [TRED]; PMID 17202159
- Hoxa5 (homeobox A5): chromatin immunoprecipitation assay, inferred by curator [GTRD, TRED]; PMID 27924024, 17202159
- Hoxb1 (homeobox B1): chromatin immunoprecipitation assay, inferred by curator [GTRD, TRED]; PMID 27924024, 17202159
- Hsd11b1 (hydroxysteroid 11-beta dehydrogenase 1): inferred by curator [TRED]; PMID 17202159
- Hsp90ab1 (heat shock protein 90 alpha (cytosolic), class B member 1): chromatin immunoprecipitation assay, inferred by curator [GTRD, TRED]; PMID 27924024, 17202159
- Klkb1 (kallikrein B, plasma 1): inferred by curator [TRRUST]; PMID 22695118, 29087512
- Lamb1 (laminin B1): inferred by curator [TRED]; PMID 17202159
- Lgals12 (lectin, galactose binding, soluble 12): chromatin immunoprecipitation assay, inferred by curator [GTRD, TRED]; PMID 27924024, 17202159
- Lpl (lipoprotein lipase): inferred by curator [TRED]; PMID 17202159
- Mdk (midkine): inferred by curator [TRED]; PMID 17202159
- Mecr (mitochondrial trans-2-enoyl-CoA reductase): chromatin immunoprecipitation assay, inferred by curator [GTRD, TRED]; PMID 27924024, 17202159
- Med1 (mediator complex subunit 1): inferred by curator [TRED]; PMID 17202159
- Mmp3 (matrix metallopeptidase 3): inferred by curator [TRED]; PMID 17202159
- Mttp (microsomal triglyceride transfer protein): chromatin immunoprecipitation assay, inferred by curator [GTRD, TRED]; PMID 27924024, 17202159
- Ncoa2 (nuclear receptor coactivator 2): chromatin immunoprecipitation assay, inferred by curator [GTRD, TRED]; PMID 27924024, 17202159
- Nfkb1 (nuclear factor of kappa light polypeptide gene enhancer in B cells 1, p105): chromatin immunoprecipitation assay, inferred by curator [GTRD, TRED]; PMID 27924024, 17202159
- Nfkbia (nuclear factor of kappa light polypeptide gene enhancer in B cells inhibitor, alpha): chromatin immunoprecipitation assay, inferred by curator [GTRD, TRED]; PMID 27924024, 17202159
- Nkx2-1 (NK2 homeobox 1): inferred by curator [TRED]; PMID 17202159
- Nkx3-1 (NK3 homeobox 1): chromatin immunoprecipitation assay, inferred by curator [GTRD, TRRUST]; PMID 29087512, 23786676, 27924024, 16697957
- Nos2 (nitric oxide synthase 2, inducible): inferred by curator [TRED]; PMID 17202159
- Nox1 (NADPH oxidase 1): inferred by curator [TRED]; PMID 17202159
- Nr0b1 (nuclear receptor subfamily 0, group B, member 1): inferred by curator [TRRUST]; PMID 12081648, 29087512
- Nr2c1 (nuclear receptor subfamily 2, group C, member 1): chromatin immunoprecipitation assay, inferred by curator [GTRD, TRED]; PMID 27924024, 17202159
- Nsd1 (nuclear receptor-binding SET-domain protein 1): inferred by curator [TRED]; PMID 17202159
- Pbsn (probasin): chromatin immunoprecipitation assay, inferred by curator [GTRD, TRED]; PMID 27924024, 17202159
- Pcp2 (Purkinje cell protein 2 (L7)): inferred by curator [TRED]; PMID 17202159
- Pdk4 (pyruvate dehydrogenase kinase, isoenzyme 4): chromatin immunoprecipitation assay, inferred by curator [GTRD, TRED]; PMID 27924024, 17202159
- Pltp (phospholipid transfer protein): inferred by curator [TRED]; PMID 17202159
- Pou2f1 (POU domain, class 2, transcription factor 1): inferred by curator [TRED]; PMID 17202159
- Pou3f3 (POU domain, class 3, transcription factor 3): inferred by curator [TRED]; PMID 17202159
- Pou5f1 (POU domain, class 5, transcription factor 1): inferred by curator [TRED]; PMID 17202159
- Psat1 (phosphoserine aminotransferase 1): chromatin immunoprecipitation assay, inferred by curator [GTRD, TRRUST]; PMID 15923603, 29087512, 27924024
- Psmc5 (protease (prosome, macropain) 26S subunit, ATPase 5): chromatin immunoprecipitation assay, inferred by curator [GTRD, TRED]; PMID 27924024, 17202159
- Pthlh (parathyroid hormone-like peptide): chromatin immunoprecipitation assay, inferred by curator [GTRD, TRED]; inferred by curator [TRED]; PMID 27924024, 17202159
- Rara (retinoic acid receptor, alpha): chromatin immunoprecipitation assay, inferred by curator [GTRD, TRED]; PMID 27924024, 17202159
- Rbp2 (retinol binding protein 2, cellular): chromatin immunoprecipitation assay, inferred by curator [GTRD, TRED]; PMID 27924024, 17202159
- Runx2 (runt related transcription factor 2): chromatin immunoprecipitation assay, inferred by curator [GTRD, TRRUST]; PMID 29087512, 27924024, 19389811
- Scarb1 (scavenger receptor class B, member 1): chromatin immunoprecipitation assay, inferred by curator [GTRD, TRED]; PMID 27924024, 17202159
- Scd1 (stearoyl-Coenzyme A desaturase 1): chromatin immunoprecipitation assay, inferred by curator [GTRD, TRED]; PMID 27924024, 17202159
- Scnn1a (sodium channel, nonvoltage-gated 1 alpha): inferred by curator [TRRUST]; PMID 29087512, 16172422
- Sh2d3c (SH2 domain containing 3C): chromatin immunoprecipitation assay, inferred by curator [GTRD, TRED]; PMID 27924024, 17202159
- Slc18a3 (solute carrier family 18 (vesicular monoamine), member 3): inferred by curator [TRED]; PMID 17202159
- Slc22a1 (solute carrier family 22 (organic cation transporter), member 1): chromatin immunoprecipitation assay, inferred by curator [GTRD, TRED]; PMID 27924024, 17202159
- Slc27a1 (solute carrier family 27 (fatty acid transporter), member 1): chromatin immunoprecipitation assay, inferred by curator [GTRD, TRED]; PMID 27924024, 17202159
- Sox2 (SRY (sex determining region Y)-box 2): inferred by curator [TRRUST]; PMID 29087512, 23326489
- Srd5a2 (steroid 5 alpha-reductase 2): inferred by curator [TRED]; PMID 17202159
- Svs6 (seminal vesicle secretory protein 6): inferred by curator [TRED]; PMID 17202159
- Tat (tyrosine aminotransferase): inferred by curator [TRED]; PMID 17202159
- Tgfbr3 (transforming growth factor, beta receptor III): inferred by curator [TRED]; PMID 17202159
- Tgm1 (transglutaminase 1, K polypeptide): inferred by curator [TRED]; PMID 17202159
- Tgm2 (transglutaminase 2, C polypeptide): chromatin immunoprecipitation assay, inferred by curator [GTRD, TRED]; PMID 27924024, 17202159
- Tnf (tumor necrosis factor): chromatin immunoprecipitation assay, inferred by curator [GTRD, TRRUST]; PMID 19907077, 29087512, 27924024
- Trh (thyrotropin releasing hormone): inferred by curator [TRED]; PMID 17202159
- Ucp1 (uncoupling protein 1 (mitochondrial, proton carrier)): inferred by curator [TRED]; PMID 17202159
- Ucp3 (uncoupling protein 3 (mitochondrial, proton carrier)): inferred by curator [TRED]; PMID 17202159

Transcription factor: Ar (androgen receptor)
